# Coloboma of optic nerve

Organism: Homo sapiens
Source: Enrichr library Rare Diseases AutoRIF ARCHS4 Predictions
Set type: genes associated with a disease
Resource: https://amp.pharm.mssm.edu/geneshot/

Genes (200):
AASS ABL1 ACIN1 ADCYAP1R1 ADGRL1 ADGRL2 AFDN AGAP1 AGO2 AIF1L ALMS1 ANOS1 ARHGAP33 ARHGAP35 ARHGEF10 ARID1A ARID3B ARK2C ARVCF ATN1 ATXN3 B4GALNT4 BAHCC1 BCL9 C1QL1
CAD CBS CBX2 CDC25A CDH24 CECR2 CELSR2 CELSR3 CFAP251 CHAF1A CHD4 CIT CKAP5 CNOT1 COG8 CSNK1E CTB-50L17.10 DBN1 DDR1 DDX11 DHX33 DNMT3B DPPA4 DYNC1H1 EEF2
EHMT2 EP400 ESPL1 FANCD2 FBN3 FBXL19 FEM1A FGFR1 FRAS1 FUS FZD5 FZD7 G3BP1 GCN1 GPC4 GPRC5B GRIK5 GTF2I GTF2IP4 GTF3C1 HCFC1 HEATR1 HERC2 HIP1 HNRNPA0
HNRNPA1 HNRNPA2B1 HNRNPA3 HNRNPL HNRNPU HUWE1 IGF2BP1 IGF2BP3 ILF3 INCENP IPO5 IQGAP3 KDM1A KDM3B KHSRP KIF26A KPNB1 LARP1 LIN28A LIN28B LLGL1 LMNB1 LMNB2 LRIG1 LRP6
LRRK1 LRRN1 MCM2 MCM3 MCM4 MDC1 MDN1 MEGF8 MKI67 MTA1 MTA3 MTCL2 MTOR MTSS2 MYH10 NASP NEO1 NLGN2 NONO NOVA2 NR6A1 NSD1 NSD2 NUCKS1 NUP205
PAICS PARP1 PATZ1 PELP1 PFAS PHC1 PKD1P1 PKD1P6 PLCG1 PODXL POLR1A PRKDC PRPF8 PRR12 PRR36 PRRC2A PRRC2B PSIP1 PTPN13 PTPRS QSER1 RCC2 RCOR2 RGMA RND2
RP11-329N22.2 SALL1 SALL2 SCRIB SEMA6A SEPHS1 SFPQ SLC16A1 SLC7A3 SMARCA4 SMARCC1 SMARCD1 SMO SNRNP200 SOX13 SPINDOC SPTBN2 SRCAP SREBF2 SRRM2 SSRP1 SUGP2 SYNGAP1 TCF20 TCF3
TEAD2 TET1 TICRR TNPO2 TNRC6A TONSL TRIM28 TRIM71 TRRAP TTL UBR4 URB1 USP22 USP44 VANGL2 VRTN XPO1 XRCC5 YLPM1 ZBTB12 ZFP42 ZIC5 ZMYM3 ZNF496 ZNF609
